AADN04000668.1
Gallus gallus, miEAA, miRBase Chromosomes mature

microRNAs (2):
- gga-miR-7471-5p
- gga-miR-7471-3p
